Organism: Homo sapiens
Source: Enrichr library Jensen COMPARTMENTS
Set type: proteins located in a subcellular compartment
Resource: http://compartments.jensenlab.org/

Genes (395):
AANAT, ABCC8, ABCG2, ACACA, ACACB, ACE, ACLY, ACOX1, ACTB, ADA, ADD1, ADIG, ADIPOQ, ADIPOR1, ADIPOR2, ADM, ADRB3, AGT, AGTR1, AKR1B1, AKT1, AKT2, ALB, ANGPT2, AOC2,
AOC3, AQP1, AQP2, AQP4, ARF3, ARF6, ARL15, ARNT, ASPSCR1, ATIC, ATP1B2, BDNF, BNIP3, BRD9, BSG, C1QTNF1, C2CD5, CA9, CAMKK2, CAPN10, CASP3, CAT, CAV1, CBL, CD34,
CD36, CD4, CD68, CDC16, CEBPA, CEBPB, CEBPD, CFD, CLDN5, CLIC1, CLTCL1, COX4I1, CPT1A, CPT1B, CREBL2, CS, CSN2, CXCL8, CYP4F2, CYP51A1, CYTH3, DDI2, DECR1, DENND4C, DGAT2,
DOC2B, DPP4, EDN1, EGF, EGFR, EGLN1, EGLN3, EIF5B, ELF5, ENG, ENO1, ENPEP, EPO, EPOR, ESR1, FABP3, FABP4, FAM124A, FASN, FFAR1, FFAR4, FGF21, FLT1, FMO5, FOLR1,
FOS, FOXA2, FOXM1, FOXO1, G6PC1, GAL, GALP, GAPDH, GAPVD1, GCG, GCK, GCKR, GDI1, GFPT1, GHRL, GIP, GJA1, GLP1R, GNAT3, GOT2, GPC3, GSK3A, GSK3B, GTPBP4, GYG1,
GYS1, GYS2, HAND1, HBA1, HIF1A, HIGD1A, HK1, HK2, HK3, HMOX1, HMX1, HNF1A, HNF1B, HPGDS, HPR, HRAS, HSA-MIR-223-3P, HSA-MIR-493-3P, HSA-MIR-520F-3P, HSA-MIR-93-5P, HSD11B1, IAPP, IGF1, IGF1R, IGF2,
IGF2R, IL1B, IL3, IL6, IL7, INS, INSR, IRS1, IRS2, ISL1, JUN, KCNJ11, KDR, KHK, KLB, KLF15, KNG1, KRAS, KRT5, LCT, LDHA, LDHB, LEP, LIPE, LNPEP,
LPL, LYRM1, MAFA, MAP2K7, MAPK3, MAPK8, MEF2A, MEF2D, MGAT4A, MLXIPL, MMP2, MTOR, MYC, MYO1C, MYO1E, MYOD1, NAMPT, NANOGP1, NBR2, NEUROD1, NEUROG3, NKX2-2, NKX6-1, NKX6-2, NOS3,
NPY, NR1H3, NR3C1, NRP1, NSF, NXNL1, OCLN, ODC1, OIT3, ONECUT1, OSTN, PAX4, PAX6, PC, PCK1, PCK2, PDK1, PDPK1, PDX1, PFKFB3, PFKL, PFKM, PFKP, PGF, PGK1,
PHKA2, PI3, PID1, PIK3CA, PIK3R1, PIKFYVE, PKLR, PKM, PLIN1, PNPLA2, POMC, PPARA, PPARD, PPARG, PPARGC1A, PPP1R8, PPY, PRKAA1, PRKAG2, PRKAG3, PRKCZ, PRL, PRRT2, PSMB11, PTEN,
PTGS2, PTPN1, PYY, RAB10, RAB11A, RAB14, RAB31, RAB3C, RAB4A, RAB8A, RALA, RALGAPA2, RAP2B, RAPGEF1, RBKS, RBM3, RBP4, REN, RETN, RGN, RPS6KB1, SAMHD1, SCD, SERPINE1, SGK1,
SGK3, SIRT1, SLC15A1, SLC16A1, SLC16A3, SLC16A7, SLC19A2, SLC1A1, SLC1A5, SLC22A12, SLC22A2, SLC22A5, SLC22A6, SLC22A8, SLC23A1, SLC23A2, SLC27A1, SLC27A4, SLC27A6, SLC2A1, SLC2A10, SLC2A11, SLC2A12, SLC2A13, SLC2A14,
SLC2A2, SLC2A3, SLC2A4, SLC2A4RG, SLC2A5, SLC2A6, SLC2A7, SLC2A8, SLC2A9, SLC38A2, SLC38A4, SLC3A1, SLC3A2, SLC43A1, SLC45A1, SLC45A4, SLC5A1, SLC5A10, SLC5A11, SLC5A2, SLC5A4, SLC5A5, SLC5A7, SLC5A8, SLC5A9,
SLC60A2, SLC6A20, SLC6A6, SLC7A2, SLC7A5, SLC7A7, SLC9A1, SLC9A3, SLCO1B1, SLCO2B1, SLFN12, SMUG1, SNAP23, SND1, SOCS3, SORT1, SPMIP3, SRC, SREBF1, SRRM1, SST, ST3GAL4, STAT5B, STK11, STOM,
STX16, STX4, STX6, STXBP3, STXBP4, SYNGR2, TAS1R2, TAS1R3, TBC1D1, TBC1D13, TBC1D4, TEX101, TF, TFRC, TGFB1, TGOLN2, TJP1, TKTL1, TLR4, TNF, TNS1, TP53, TRG-GCC2, TRIP10, TXNIP,
UCP1, UCP2, UCP3, UMOD, USP6, VAMP2, VAMP3, VAMP5, VAPA, VEGFA, VTI1B, WDR18, WDTC1, WWOX, XK, XYLT1, XYLT2, ZBTB22, ZNF407, ZNF672

Gene list: Glucose transporter complex
